GO term: mating-type region heterochromatin
Species: Candida parapsilosis CDC317
Database: Gene Ontology annotations
Description: Heterochromatic regions of the chromosome found at silenced mating-type loci.
Identifier: GO:0031934
Parent terms: is a heterochromatin
Aspect: cellular component
Evidence codes: IEA electronic annotation

Genes annotated directly: located in, IEA (10):
CPAR2_803900, CPAR2_805690, HDA1, HHT2, HHT21, HST2, HST3, HTA2, PDS5, PST3
